Organism: Homo sapiens
Source: Harmonizome dataset WikiPathways Pathways 2024
Set type: pathway
Association: protein-pathway associations from curated pathways
Measurement: association by literature curation

Genes (18):
B3GALT6, B3GAT3, B4GALT7, BPNT2, CANT1, CHST14, CHST3, CHSY1, CSGALNACT1, EXT1, EXT2, EXTL3, PAPSS2, SLC26A2, SLC35B2, SLC35B3, XYLT1, XYLT2

Gene list: Proteoglycan biosynthesis
Link: https://www.wikipathways.org/pathways/WP4784.html
